Organism: Mus musculus
Source: miEAA, NPInter mature

microRNAs (15):
mmu-miR-291b-3p, mmu-miR-376a-3p, mmu-miR-302d-3p, mmu-miR-881-3p, mmu-miR-291a-3p, mmu-miR-467b-3p, mmu-miR-302b-3p, mmu-miR-741-3p, mmu-miR-302a-3p, mmu-miR-145b, mmu-miR-294-3p, mmu-miR-295-3p, mmu-miR-145a-3p, mmu-miR-467c-5p, mmu-miR-467d-3p

microRNA set: Rab5c
